Transcription factor: ZNF99 (zinc finger protein 99)
Species: Homo sapiens
Database: ChEA3 tissue library, hematopoietic
Content: genes co-expressed with the factor in samples of this tissue

Co-expressed genes (300):
DAPK2, ZNF716, TSPAN10, RP11-111M22.2, SLC16A10, FBLIM1, MGP, MPLKIP, SLC35E3, PPP1R13L, ADAMTS4, RHBG, TSLIG3C, CHST6, SBSPON, SCN3B, CFAP221, EIF3EP2, DPPA4, GAPDHP72, ZNF26, TMEM192, SPACA9, RP11-74M13.4, FRRS1L,
DACT3, PTPRT, GTF2IP7, AL360294.1, CYP27C1, KCNJ5, MOGAT3, GAPDHP66, OR10W1, RP5-1012F16.2, ARMC9, RP4-659I19.1, PAWR, PROSER3, FBXO27, UGT2A3P7, GET1P1, KIF3A, PDE4C, MDS2, ZNF37BP, NR1H4, SLC25A16, RP11-304C16.3, C4orf36,
HAMP, FUT2, NPFFR1, TCF23, MGAT4C, AC062022.1, RP11-382D8.5, SLC28A2, GALR1, SSTR2, CNGB1, POU5F2, ALG14, HSD11B1L, RBM22P2, OSBPL6, PATE2, PCDHA10, YWHAQP5, GREB1, CAPS, PLPP2, RIMS2, SPRED3, CSRP3,
CCDC122, ZNF843, USP12PX, RPH3A, SPIRE2, EFCAB5, SH2D3A, NDUFS5P2, HAP1, TLCD2, SAMD5, TRMT9B, SLC36A3, FITM2, DENND2C, ADAM29, RP11-486A14.1, FBXO48, GLB1L3, DNAH7, KLHDC4, ZNF599, SLC30A4, RGS12, CNN1,
RPLP0P2, MAS1, ZNF382, ZNF383, FER1L4, PIGR, VSTM4, SULT2A1, RP11-169L17.3, RIMS1, ZBTB8B, GSDMA, GTF2IRD1, C2orf92, CREG2, CPT1C, RP11-426K3.1, PRR27, AS3MT, PEX11A, AP4S1, CA5A, RP11-286N22.8, RHBDL2, SCIN,
RP11-530I17.2, SYNPO2L, MYO15A, SPC25, PLA2G4C, MOBP, RP11-1348G14.1, BRIP1, RP11-333E13.4, KCTD19, TACC2, FAM221A, EML1, PCDHB1, LGI1, GGT6, SLC29A4, RP11-153I24.5, GTF2IRD2, CFAP263, HFE, CIR1P1, AP002962.1, TYRO3, ZFP14,
SLC7A14, KIR3DX1, MOG, MAPK13, HUNK, BMPR1A, HES2, DHRS1, OR8I4P, MTFMT, P2RX5-TAX1BP3, ANKS4B, SPATA6L, GHR, GPR83, AC073065.3, CCR4, ABCC9, GEMIN6, AC016712.1, ADGRF1, RAB36, PPP2R2C, MAEL, LINC02898,
PRKN, RP11-529P9.1, RP11-47G4.1, TMEM231, OOEP, DENND2A, CHST5, CTD-3020H12.3, ALDH8A1, ZNF969P, RP11-983C2.1, RP11-424I3.1, MYH7B, ANKEF1, AC005176.3, IQANK1, KCNK3, RP11-358N4.5, RP1-85D24.4, AC005086.3, RP11-529A4.9, CA6, AL050303.11, IL25, CFAP92,
OR7E97P, ITIH5, HMGB1P39, OR4Q3, GSTT4, RP11-646E18.3, CKBP1, PCDHA9, OR4D6, PHB2P1, UBTFL2, GCNT3, HPRT1P3, PGBD4P2, PGBD4, CTA-85E5.7, OR4A9P, TAF1L, SVOP, TIGD1, RP11-164A6.1, NXN, COMMD4, F11, RNF207,
MPST, ZIM3, IYD, TRAV11, SLC67A1, MARVELD3, MKRN6P, PRELID3BP1, NRXN3, IFNL4P1, CFAP74, ATP6V0D2, DRAXIN, C3orf70, WTIP, SLC22A2, RILPL1, FFAR2, KLC3, PPP1R26P2, AC006335.10, TSPY18P, TSPY19P, RP11-507A3.1, AC087499.8,
SNX33P1, IGHVII-62-1, RP11-46D6.4, RP11-529J17.5, RP11-17E15.1, AC005042.1, AC006499.9, AC007322.5, AC008622.1, AC008641.1, AC011380.1, AC012363.1, AC016734.1, AC018902.1, AC022210.1, AC026449.1, AC055866.1, AC069499.1, AC073130.2, AC091304.1, AC098784.1, AC104581.1, AC105009.1, AC126407.1, AL049872.1,
AL138751.1, AL158839.1, AL356135.1, AP001888.1, CR759815.1, CR847794.1, CT476828.15, CT476828.7, CT476828.8, CTD-2031P19.4, GU182354.5, GU182358.3, HCG19P, IGHD1-1, IGHD1-14, IGHD1-20, IGHD1-26, IGHD1-7, IGHD1OR15-1A, IGHD1OR15-1B, IGHD2-21, IGHD4-11, IGHD4-17, IGHD4-23, IGHD4-4
